Transcription factor: Foxa1 (forkhead box A1) (part 1 of 3)
Species: Mus musculus
Database: TFLink, small- and large-scale evidence

Targets (10721):
Gna15, Aste1, Cdip1, Cisd3, Rgs10, Irs1, Nprl2, Slc33a1, Pop1, Slc44a4, Cry2, Ube2g1, Tsn, Rnf2, Prl6a1, Zkscan5, Nphp3, Cyp2u1, Ghr, Naa35, Tsc22d1, Cdca2, Ccdc28a, Mtnd2, Pag1,
Pphln1, Lrrc3, Vill, Phtf2, Wdr70, Zmat3, Insr, Slc41a3, Mmaa, Thyn1, Bcl10, Coa5, Ccnf, Trmt5, Hyou1, Gpatch3, Pmm1, Pde4dip, Prdx2, Abt1, Sh3tc1, Igsf5, Lrrc47, Scamp4, Bahcc1,
Rasef, Zbtb49, Usp5, Guk1, Mdh1, Nfatc2ip, Nqo2, Mndal, Fkbp7, Lmna, Mtfr1, Mark2, Itpripl1, Edem3, Rnf217, Zfp791, Tnrc6a, Iscu, Il22ra1, Zfp972, Rbfa, Ap1m2, Bloc1s1, Klhdc3, Rmdn3,
Hadha, Kctd2, Pgam5, Herc1, Gm43552, Snx8, Pask, Satb1, Tnfrsf12a, Scap, Defb11, Zfp141, Phlpp1, Fmo1, Ndrg1, Spata6l, H2bc7, Smpd4, Stk32c, Kdm5d, Slc25a29, Swsap1, Umad1, Rnf44, Rpusd3,
Usp37, Hey2, Sos1, Tspyl3, Triap1, Thada, Phkb, Plekhm1, Coq7, Ccdc40, Gramd1a, Agl, Dusp10, Zfp69, Mxi1, Cryzl1, Cmss1, Ssbp3, Fpr2, Scamp2, Ankdd1b, Map3k5, Arf5, Eif2s2, Chchd5,
Nr1h4, Apool, Luc7l, Sri, Sfn, Eif5, Cdkn2d, Arhgap39, Hbp1, Mafa, Nicn1, Sacm1l, Gpatch2l, Atg4c, Phf23, 4933415A04Rik, Krtcap2, Tcte2, Kctd14, Akap11, Abhd2, Zhx2, Ppp6r3, Serpina3k, Sfta2,
Cdc34, Dzip3, Klkb1, Apcs, Tcim, Ttc19, Eya1, Timm17a, Sgms2, Nbdy, Kctd11, Top3b, Ndufa13, Gm20695, Gart, Mcm8, Add1, Copg1, Eif3d, Mpv17l, Ptms, Abca8b, Mecp2, Ube2r2, Ift70a1,
Igfbp1, Pole, Etf1, Slc39a3, Wdr45, Get3, Serpina1a, Tesk2, Crlf2, Pot1a, Mrgprx2, Stk11ip, Baiap2, A730049H05Rik, Mvb12b, 2610028H24Rik, Clcc1, Kbtbd8, Rpl18, Pex5, Gbp2, Mblac2, Eef1b2, Tox, Parp11,
Mgst1, Park7, Chfr, Lingo1, Zfp748, Akr1c19, Creld1, Slc75a1, Fam162a, Zfp865, Spart, Hbs1l, Impact, Dnlz, Nkx6-1, Snap47, Slc26a4, Gtpbp6, Lipf, Izumo1, Hyi, Bad, Crisp2, Grik4, Acsbg1,
Tcp1, Kprp, Hemk1, Mast4, Zbtb26, Tmem106b, Mrpl20, Tmed7, Tor1aip1, Rps27l, Kif13a, Cbx1, Vcf1, R3hcc1l, Mob3c, B4galnt4, Mlh1, Haus8, Zfp668, Ap5m1, Irgq, Nosip, Crebl2, Zfp106, Lmnb2,
Lrtm2, Ubxn10, Adgre5, Itpripl2, Mis18bp1, Spice1, Fars2, Itgb1bp1, Pea15a, Slc44a1, Vapb, Mbd4, Tmem256, S100a3, Smn1, Hip1r, Zfp719, Ak9, Lgmn, Tbx18, Tsnaxip1, Klhdc2, Hycc2, Ube2s, Btaf1,
Tnk1, Nrtn, Ccdc8, Pa2g4, Grhl2, Kpna6, BC016579, Rasgef1c, Cdyl, Stag2, Cfap52, Nbr1, Or11i1, Pomgnt1, Vmn2r7, Arid4b, Dennd10, Nup93, Abi1, Ppm1a, Rbm47, Ripk2, Cenpp, Mydgf, Gnai3,
Map3k7, Sox17, Adarb2, Pih1d1, Fbxw9, C1qbp, Cstb, Crlf3, Pdp1, Supv3l1, Dgkz, Memo1, Hr, Qtman, Hif1a, Cyp2j11, Cmpk1, Acat2, Fam234a, Trim41, Cdc42bpb, Ubn2, Psmc6, Ptpn22, Meaf6,
Ifi35, Nr4a1, Sirt5, Cyfip1, Zfp280d, Traf4, Capn7, Mtbp, Bod1l, Atp5f1e, Phf24, Rad52, Ptpn4, Stx1a, Egr1, Dcdc2a, Cdr2l, Igtp, Aopep, Zfp689, Agps, Vac14, Clp1, Fra10ac1, Socs5,
Oxct1, Orai2, Nfat5, Ran, Tmem191, Zbtb17, Macroh2a1, Ano10, Synpo2l, Gtf2ird1, Cr1l, Nubp1, Rbm15, Pus7, Nkiras1, Gprasp3, Chchd6, Rgr, Tmem218, Dus1l, Brca2, Rph3al, Fam204a, Zswim9, Hmgb1,
Nup35, Cnst, Atp6v1f, Prdm16, Simc1, Rab3ip, Cyb561d1, Il16, Snip1, Mvp, Pdp2, Shld1, Txndc12, Vwde, Lsm14a, Kdm3b, Gtf2e2, Phyh, Afmid, Tspan5, Greb1, Cdca8, Gm12258, Slc1a3, Ubn1,
Aimp1, Pyroxd2, Cspp1, Il11ra1, Atg101, Abhd14a, Ankrd46, Spata1, Pla2g1b, Ypel5, Ccni, Spag5, Odc1, Zmym5, Apaf1, Ccdc34, Esyt1, Cdnf, Rpl9, Cyp2b10, Mrpl47, Cebpa, Qars1, Ciapin1, Cmtm8,
Rps3, Gid4, Tmem79, Sh3bp5, Rnf222, Lars1, Adipor2, Bcl2l2, Zmynd15, Mrps11, Kif20a, Ddx24, Anapc4, Nup50, Gnaq, Micos10, Efna4, Fam174b, Crb3, Stra6l, Safb, Atp5mc3, Zfp704, Psmd5, Or4k51,
Sidt1, Dctn5, Ctsb, Pon2, Taf7, Laptm4a, Cfap65, Luc7l2, Rhod, Trmt112, Setd1b, Ifih1, Rif1, Rpf1, Zfp248, Efcab12, Thra, Ptpn13, Zfp335, Eif4b, Uhrf1, Ankrd10, G6pc1, Napepld, S100a1,
Clca3a2, Trmt10a, Pttg1ip2, Pde9a, Kctd15, Larp7, Ubqln2, Mgat4c, Atp7a, Pitpnm1, Rasl11b, Col4a2, Gm28845, Sgf29, Slc25a11, Ank2, Znrf2, Pigx, Gss, Zfp706, Herc3, Tchp, Tmem37, Hdhd5, Txndc16,
Mcrip2, Hipk2, Tmem259, Kat6a, Gpx1, Zfp619, Smad2, Rac1, Ms4a18, Icam5, Tmed1, Dus2, Stk40, Slu7, Utp14b, Epb41, St7l, Ipo8, Denr, Pdzk1ip1, Wdr81, Cpm, Sec16b, Dusp3, Aldoc,
Nradd, Tcea2, Zswim6, Cenpe, Agpat5, Mtmr10, Smarcd2, Birc2, Or4b1b, Lsm12, Ufsp2, Wwox, Serpinf2, Krt13, Cxxc1, Atp10b, Slc39a14, Eif2ak3, Aktip, Ifrd2, Cyb5r3, Dnaaf4, Capn8, Stk38l, Strn4,
Kctd7, Zfp566, Slc3a1, Rc3h2, Olfml2b, Tmem51, Celf1, Isoc2b, Gm9758, Ep300, Acadm, Irf2bp1, Kdm4d, Tmem183a, Smarcc2, Lrp10, Cactin, Ptpn2, Ints4, Mef2d, Lrrc41, Adamts13, Fasn, Rgsl1, Lactb2,
Tmem258, Dus4l, Golt1b, Nup188, Spg7, Nudc, Polr3g, Ddb2, Slc7a7, Gm5431, Jrkl, Xpo7, Prnd, Angptl4, Bcas1, Limk2, Cebpz, Ndufaf3, Arhgap6, Cyth3, Zmym4, Pex10, Lhfpl7, Uba1, Anxa9,
Plaur, Qki, Ddx19a, Cisd2, Il6st, Ccna2, Abi3, Sgms1, Acp3, Ogfod1, Ppp2r1a, Snrpf, Il17rd, G430095P16Rik, Gar1, Mdh1b, Kmt2a, Zfp830, Apbb2, H1f2, Akap7, Cd177, Dpf1, Pygb, Slc39a13,
Gatad2b, Perp, Aida, Dram2, Pus3, Nfatc3, Btbd19, Tmod1, Plekhb1, Nr1h2, Dcaf5, Psph, Tmem132a, Ggps1, Zbtb41, Ipmk, Wac, Arpc1a, Rer1, Atp5mc2, Tinag, Ufc1, Gm20441, Ercc6, Mcee,
Zbtb4, Samm50, Fam135b, Dyrk1a, Ndufb2, Tmem267, Herpud2, Tex53, Rs1, Spty2d1, Map2k1, Rims2, Pelo, Tmed4, Vkorc1l1, Nt5e, Dctn4, Calml4, Slc36a4, Gipc2, Epha7, Degs2, Slc12a9, Zfp472, Mycbp,
Tmem126b, Abcg8, Csf2, Ybx2, Acaca, Csnk1d, Egf, Ttc9c, Cbll1, Mogat2, Itpkc, Fkbp1b, Yipf2, Cc2d2a, Ttc23, Kdm6b, Acot2, Adtrp, Gpx2, Mrpl54, Fam76b, Syngap1, Eeig1, Tecrl, Tbc1d4,
Klhl9, Pax3, Casp3, Add3, Tmem270, Art5, Kctd10, Efnb2, Or4s2b, Kifc5b, Oas1a, Flii, Osbpl3, Sqor, Gm26965, Or2n1d, Fam151b, Eif3f, Ccdc33, Slc17a5, Cav2, Wfs1, Zbp1, Tgm2, Srsf11,
Taf6l, Tal1, Kcnn2, Lgsn, Nup107, Rab5if, Kctd20, Cyp3a25, Cyp51, Clptm1l, Tmem268, Rcan2, Cgn, Ddx39b, Ift52, Arhgap33, Polr1d, Erich5, Sptbn1, Pde7b, Mx2, Ttc16, Stpg2, Eps8l1, Chmp4b,
Cul9, Rbbp5, Osbp, Apobec3, Aco2, Prkce, Gda, Stim2, Uggt1, Mrpl28, Tiprl, Mtfr2, Sirt3, Lyar, Inafm2, Sqstm1, Coro7, Nbeal2, Ttc39b, Galr3, Rabgap1l, Macrod1, Lpar6, Adgrf5, Mid1,
Kbtbd2, Mars2, Spop, Aqp8, Hk2, Dis3l, Atg2a, Prlr, Fabp2, Donson, Elovl2, Pdxdc1, Rab11fip4, Rcan1, Eif4a1, Plcxd1, Ogfod3, Bclaf1, Tnr, Cln8, Tanc1, Cldn4, Cyb5b, Ints6, Tmco6,
Psat1, Carm1, Sema3f, Rragc, Atp6v0a1, Bcan, Rsbn1l, Fmo2, Sema4b, Bub1b, Mthfsl, Kif21a, Myef2, Fam241b, Ndufa6, H1f8, Cyb5d2, Rps29, Atp2b4, Ubr7, Zfp942, Mettl8, Srsf12, Saysd1, Myo19,
Stard10, Cpne9, Rps27, Mcmdc2, Pafah1b2, Sptssb, Tgfbr1, Pom121, Stard4, Ppa1, Wdpcp, Best1, Mtnap1, Zfp639, Gfra1, Efcab11, Elavl1, 4930519P11Rik, Riok1, Tfip11, Zbtb43, Whamm, Tspyl1, Myh9, Fbrsl1,
Slc25a10, Adm, Abca8a, Cox8b, Ufsp1, Dhrs7, Osr2, Bola2, Slco1a5, Ly96, Gga3, 4930503L19Rik, Hnf1a, Rida, Ubap2l, Srsf7, Hspe1, Clip1, Fam111a, Socs1, Cryl1, Fbxo25, Cnmd, Zfp532, Eps8,
Fhl1, Hnrnph2, Eps8l2, Sod2, Zfp821, Tgoln1, Stx4a, Sec61b, Nfia, Hif3a, Rpia, Med11, Dip2a, Aebp2, Ubl4a, Or5p55, Cdiptos, Mcm10, Camk2n1, Xaf1, Cpne2, Tmem252, Slc16a5, Ccdc196, Mtus2,
Rnf10, Slc43a1, Med7, Rpap3, Adgrv1, Chml, Errfi1, Zfp458, S1pr2, Pgap6, Clcn2, Cad, Actn1, Gng12, Neurl3, Pou6f1, Zfp362, Nrbf2, Depdc7, Pex7, Mrpl42, Atp9b, Rdx, Tmem179b, Capza1,
Ago1, Cenpk, Ccdc134, Lrrc19, Alkbh1, Peli2, Casz1, Enpep, Ksr2, Scgb1c1, Slc27a4, Pigv, Kpna7, Ddx27, Atp13a3, Mboat4, Dpm2, Tubgcp6, Med22, Zfp672, Ndufv3, Sem1, Mmp7, Ccdc57, Sct,
Ppp2cb, Slc4a7, Dok2, Golt1a, Klhl15, Glul, Sat2, Cgnl1, Hsdl1, Acoxl, Tmem135, Dcaf11, Commd3, Nudt21, Ftsj1, Gm10800, Sufu, Zfp1, Deaf1, Cdkn2a, Rplp1, Mtmr9, Plekha3, Bicdl2, Srp14,
Lifr, Jade2, Golga3, Gmfb, Tbc1d9, Ap1g1, Trappc3, Stk38, Ift54, Tyw3, Zfp322a, Usf2, Hrob, Clk4, Katnb1, Ccdc86, Tax1bp1, Scai, A530084C06Rik, Map3k10, Mup2, Cnn3, Gin1, Tkt, Slx4,
Zfp217, Slc30a8, Zfp189, Specc1, Aif1, Iyd, Otud6b, Ptrh2, Emc4, Gm10717, Rps6kl1, Elac2, Pzp2, Zfp36l2, Hax1, Cct8, Gm43720, Cnnm3, Aim2, Dynlt3, Npepl1, Arfgap2, Unc5cl, Srp19, Flacc1,
Rxfp4, Cdkn1b, Eif3g, Tbc1d15, Ptdss1, Rabl6, Spc25, Rpusd2, Foxd2, Marchf5, Gm10912, Sap30bp, Foxa2, Mpv17l2, Grin3b, Nmi, Rexo1, Ncam2, Psme3, Gpr152, Ldhb, Atosa, Zfp146, Grk2, Clcn3,
Irak2, Aldh16a1, Med18, Tmem94, Zfp40, Utp25, Gm37240, Hyal3, Rere, Vps39, Zc3h3, Entpd8, Lima1, Abi2, Grina, Zfp948, Acad9, Cald1, Itgav, Lysmd4, Cipc, Nat8f1, Npr1, Zng1, Tubd1,
Rbm46, Zscan12, Ntaq1, Igkv9-120, Zfp239, Rad9a, Ca13, Mipol1, Hmgcs1, Whr1, Tspan1, Dph6, Pdk1, Ube2f, Mettl5, Knop1, Slc2a5, Auts2, Larp1, Exoc1, Rpl11, Unc5b, Gpr88, Arhgef28, 5330417H12Rik,
Fbxl14, Usp36, Slc26a11, Ezh1, Lamtor4, Uap1, Oard1, Atl2, Kdm5b, Sgpp2, Slc16a12, E130208F15Rik, Zfp292, Cct3, Gm9961, Ints5, Dlgap1, Stim1, Snx10, Plscr1, St8sia1, Ccdc87, Lrrc45, Pus7l, Diablo,
Prpsap2, Fdxr, Slc2a9, Cavin2, Ccr1, Cep44, Gadd45b, Zfp609, Rab15, Steap2, Ube4a, Ccnb1, Glt8d1, Smim35, Fkbp15, Eif4ebp2, Mbl2, Akr1b7, Fip1l1, Stat6, Efhb, Pou2af3, Setd7, Pdia3, E2f1,
Fnbp1l, Gstm7, Lage3, Tmem50b, Vtcn1, Tent4a, Pde6h, Mphosph9, Gm21969, Samd8, Dclre1c, Usp38, Cracdl, Sac3d1, Irx1, Rad54b, Mtmr11, Gipr, Dnhd1, Lin37, Ankef1, Itgb1, Trappc10, Crtap, Tecpr2,
Kat6b, Zfp82, Psca, Dnajc27, Sardh, Slc35f5, Slc22a27, Arfip2, Rxrb, Pbx4, Zfp280b, Plekho2, Dcaf13, Sirt4, Rps7, Slc16a1, Dio1, Mat1a, Mrln, Abcb11, Brd3, Vapa, Tmx2, Fbxl12, Marchf8,
Pias3, Wbp1, Mief1, Zcchc3, Babam1, Ap3m2, Atg5, Appl2, Rap1gap2, Cbx8, Izumo4, Cul4a, Snx1, Tbc1d14, Hmga2, Zp2, Cpsf7, Sprr1a, Glud1, Polr1b, Plekho1, Bcl2, Mterf4, Gmpr2, Metap1,
Csnk2b, Ppp2r3c, Cse1l, Cdk2ap2, Hes6, Tnfaip8, Idh2, Atat1, Dmpk, Or2b28, Ccdc89, Rgs12, Uba7, Pde3b, Lactb, Naa25, Cdt1, Ehmt2, Mme, Itih3, Edem2, Micu1, Vps25, Reg3a, Purb,
Zfp771, Safb2, Ggcx, Cdkn2c, Ccng1, Ifngr2, Pacs1, Rprd1b, Aurkb, Tsc1, Atxn7l3, Polr1h, Chchd1, Rack1, Tmem41b, Pitpnm2, Ubald1, Pim3, Dipk2a, Slc47a2, Glrx, Fam222a, Gata2, Cyp27a1, Slco3a1,
Bin3, Zswim8, Bche, Mterf3, Dnah11, Rap2c, Rnf216, Rpap2, Nsd3, Cks1b, Pigb, Cage1, Tmem167, Ubc, Eif2b2, Rheb, Elk4, Zc2hc1c, Rnf4, Tmem132c, Aldh3a1, Sik3, Gpr87, Yy2, 1700056E22Rik,
Or52k2, Nme5, U2af1, Golgb1, Dnmt1, Ccdc61, Trim28, Tjp2, Cnnm2, Gm826, Cldn7, Kin, Cldn2, Ube2fb, Dhdds, Rhpn2, Rhoq, Tdg, Ppif, Anapc16, Actr10, Serpina1e, Spns2, Adprm, Gpaa1,
Stimate, Traf2, Hebp2, Dhx8, Pigp, Irx3, Bap1, Lin52, Unc5c, Mta3, Tmem125, Gm20503, Elf1, Zbtb14, Preb, Mxd4, H2az2, Prr11, Camsap3, Coq8a, Akap10, Ntn1, Acsf3, Sugp1, Mthfsd,
Golph3l, Cybc1, Ccdc162, Megf8, Tut7, Elmo1, Ilkap, Cldn10, Slc2a2, Zmynd11, Snapc1, Hrct1, Tnks2, Hpd, Sumo3, Tspoap1, Vgll3, Dyrk2, Sorbs2, Kcng2, Itpk1, Tgm5, Rab7, H2bc21, Dach1,
Rnf111, Tmc4, Tnfrsf11a, Avl9, Fuom, Id4, Zbtb24, Map4k4, Dock3, Angpt1, Bod1, Dipk1a, Smim20, Mrpl13, Tox3, Mrps30, Lgals3bp, Palld, Hnrnpd, Abca16, Ist1, Nkap, Amdhd1, Ppp6r1, 4930404H24Rik,
Cep85, Numbl, Znrf3, Slc26a8, Ephx4, Rbms2, Marchf3, Xtbd1, Cyp3a59, Morc2a, Crct1, Rsl1, Slc25a12, Fbxo38, Sbno2, Zfp113, Plg, Zbtb6, Atp6v0c, Tnfrsf9, Gm7008, Rin1, Rwdd3, Mbtd1, Pds5a,
Gys1, Nprl3, Ndufs2, Naxd, Ints12, Lsm3, Irak3, Hint2, Ap1b1, Rab27b, Slc25a40, Atg9b, Vipas39, Rgs3, Angptl6, Lats1, Taf1a, Psmd14, Tatdn3, Pm20d1, Nox4, 1810010H24Rik, Mrpl49, Matcap1, Ndufs5,
Gnpnat1, Acad8, Eef1akmt4, Mpzl1, Stk17b, Ckmt2, Zhx3, Tmem53, Usp18, Gripap1, Klhl2, Pgap3, Guca2a, Pik3ap1, Tbc1d1, Esyt2, Oaz1, Ksr1, Hbegf, Prpf19, Osgepl1, Reep5, Stoml2, Praf2, Hmox1,
Surf2, Nkx2-9, Naga, Gsta2, Ssu72, Epcam, Reln, Dph3, Tbca, Zan, Epb41l2, Bsdc1, Alad, Hemk2, Emc10, Uimc1, Gnb2, Rasa2, Nkx2-3, Dhx32, Nphp1, H2bc12, Ppl, Gcnt1, Rnps1,
Rchy1, Fbxo6, Rpl12, Ier5l, Ppp3ca, Mbtps1, Zfp950, Mup18, Pde4b, Hs6st1, Rdh9, Ranbp6, Anapc13, H2ac7, Smim10l1, Zmym6, Gga1, Dnajb2, Pcbp1, Reep1, Kat8, Cstf2, Ankrd22, Acads, Fbxo31,
Scrib, Hsd17b12, Zfp655, Spint3, Fbxl18, Cldn3, E130116L18Rik, Arl2bp, Rad23a, Pigc, Lrch1, Fgf18, Lyrm9, Asb6, Trub1, Map3k6, Ninl, Zfp536, Nrxn1, Aggf1, Tceal9, Ppargc1b, Ddx21, Rnft2, Ppara,
Myo1b, Ppm1l, Srpk1, B3gnt5, Lcorl, Xkr9, Cpped1, Arl2, Chst15, Telo2, Suco, Rptn, Zfp697, Mbd5, Slc22a7, Tab2, Dcaf12, Pla2g4a, Ero1b, Yipf4, Gpatch1, Vps41, Ticam1, Gm11114, Timp3,
Prep, Actr2, Tbpl1, Pax9, Tmem167b, Trim21, Socs4, Ccr3, Tmem107, Noto, Mrpl57, Pde8b, Ap2s1, Sdha, E030025P04Rik, Zc3h11d, Clpb, Baat, Vamp2, Zbtb21, Ccdc124, Spint1, Mocs2, Cyhr1, Tmem176a,
Gm11042, Usp9x, Sema4d, Pcbd2, Hmgcs2, Sack1a, Bbx, Pigq, Cdca4, Mapk1, Polr1g, Egfl6, Zfp184, Mid1ip1, Coro1a, Catsper2, Plcxd2, Dhrs13, Nampt, Washc2, Bicd2, Sart1, Fam3c, Prkaca, Sdf2,
Ash2l, Vps37a, Psmd7, Fam220a, Pik3c2a, 6430548M08Rik, Pitx3, Narf, Dctpp1, Elk1, Vnn3, Cnr1, Pomt1, Myh14, Hif1an, B3galt6, Nasp, Krt18, Ago2, Tet2, Ptprr, Dusp6, Smyd4, Tnrc6c, Chchd3,
Them6, Dars2, Cftr, Crnkl1, Nubp2, Radil, Slc7a11, Fnip2, Cdk14, Eprs1, Rmnd5b, Gpr137c, Cimip5, Il18, Gm10642, Atp7b, Ano7, Ppp1r42, Rep15, B4galnt3, Pus1, Pias1, Kdf1, Vamp3, 9130213A22Rik,
Cops6, Chd1, Stxbp5, Shb, Ears2, Rpn2, Farp1, Dusp8, Ctbp1, Sptlc3, Brd9, Parp14, Map4, Dtx4, Mss51, Srsf1, Rft1, Mpp7, Cpsf6, Acsf2, Khsrp, Ezh2, Psmb2, Herc4, Eif4e,
Tmbim4, Gapdhs, Sec22c, Sub1, Asxl2, E2f3, Racgap1, Lpin3, Rps26, Entpd6, P4ha2, Galns, Upf3a, Flywch1, Cst13, Gns, Rai1, Hoxb6, Cimap1b, Dusp28, Tusc2, Podnl1, Efcab14, Rap1gap, Cdcp1,
Hpgds, Zcchc17, Xrcc6, Esrp1, Eif4g2, Slc15a4, Saxo4, Por, Naa40, Ufm1, Chmp6, Ets2, Pitpna, Kyat1, Vmn1r42, P2ry2, Pimreg, Ssbp2, Armcx1, Chst8, H2-T24, Ing3, Prpf40b, Abcd4, Map3k2,
Lrrc15, H2ac11, Ggt7, Kifbp, Trp53rkb, Fam20a, Trim31, Rdh16f1, Necap1, Ifne, Slc25a35, Cdc42, Asph, Papolg, Hacd1, Fez1, Dlst, Hspa14, Map3k12, Camk1d, Nadk2, Hnrnpa2b1, Pbx2, Nckap5l, Prkar1b,
Ddx1, Skic2, Gfer, Adss2, Gm4861, Gtf3c6, Gata6, Arsk, Adh6b, Fuca2, Ripk3, Rdh10, Pcgf3, Znrd2, Cped1, Tuba1b, Or13a17, Tspan13, Nol12, Sf3a3, Ddx18, Crem, Gm26620, Gbp6, Klc2,
Fastkd5, Chchd2l2, Coro1b, Ell, Wdhd1, Ndufaf1, Nkx2-1, Ncoa6, Smg1, Dis3, Cdh16, Prdm11, Ncapg, Cxcl9, Tbce, Cdc7, 4930503B20Rik, Sesn2, Card6, Nt5c2, Abcg5, Tmub2, Stxbp3, Gnpat, Fbxo45,
Skida1, Cpa2, Nlgn2, Rps16, Serpinb8, Casc3, Nfib, Tars1, Epg5, Hes1, Mrpl44, Cadm1, Pcca, Gm5444, Fcgbp, Ccne1, Rnf38, Nsmce4a, Trmt1l, Krtdap, P2rx4, Alg5, Zc4h2, Nebl, Phf5a,
Pdcd11, Pin1, Szt2, Nat9, Ccnd3, Hpcal4, Ak1, Mdfic, Slc25a32, Rarb, Wdfy1, Snrpg, Samd10, Ddx49, Dhx34, Eif2b3, Krtap4-25, Nup43, Ubxn7, Abhd4, Slc35a1, Rraga, Cbx2, Inhca, Mrpl15,
Atp5pd, Gtf2f2, Rdh7, Rps6, Pnisr, Lrrc14, Dusp23, Cyp2d10, Olr1, Arhgef10, Srsf3, Cyrib, Eva1c, Tbx20, Ppp1r7, Fermt1, Gm10715, Man1a2, Ccdc171, Pdk4, Srd5a1, Tmem245, Lypd2, Mideas, Lgr4,
Asb7, Zfp871, Srfbp1, Gm10718, Ormdl1, Rbpms, Lnpk, Steap1, Cnot4, Gtf2a1, Dmwd, Atg16l1, Tnrc6b, Skil, Adgra2, Tgfbrap1, Akr1d1, Zfp664, Cant1, Zic4, Cdipt, Larp1b, Taar7f, Mgat4a, Pkp3,
Dbp, Zfp874a, Agxt, Zfp784, H2ac22, Mrap, Rbp2, Alg3, Zfp53, Stx12, Gnb1l, Ranbp1, Khnyn, Ylpm1, Pcyt2, Tymp, 6030469F06Rik, Wdr82, Pmvk, Hoxc12, Pced1a, Lyzl4, Igbp1, Sra1, Galnt10,
Wbp11, Dnttip1, Iqck, Klhl36, Pold2, Ly6d, Nabp2, Zdhhc16, Lrrc74b, Ensa, Kdelr2, Smlr1, Cpt1a, Slc24a3, Pgc, Dusp1, Rex1bd, Gm20604, Tns3, Paxip1, Ythdf3, Tmem171, Phactr1, Itgb3bp, Naa16,
Dnajb5, Zfp384, Cwf19l2, Rps9, Clic4, Ripor3, Metrnl, Dclre1b, Ddx6, Ms4a6b, Dap3, Eps15l1, Med12, Cdk18, Msrb1, Aak1, Adss1, Ccdc71, Zfp24, Naf1, Ehbp1l1, Jakmip1, Setd1a, Slf2, Kank2,
Pex11g, Adgrb1, Uaca, Rpl21, Slc39a11, Timm8b, Irx2, Cutal, Lrba, Cask, Ebna1bp2, Ptpn21, Nfe2l1, Gm20422, Snrnp200, Timm22, Cog6, Krtap2-20, Ift140, Neu3, Zfp661, Snx14, Gadd45gip1, Mamstr, Ccser2,
Olig1, Klf9, Cenpu, Fxn, Lefty1, Lama3, Akr1c14, Creld2, Riok3, Tm4sf4, Igsf6, Lrrc31, Mrps24, Ccdc141, Phrf1, Hjurp, Nt5dc1, Mindy4, Coa3, Tcf3, Sh2b3, Btbd18, Peli1, Etfbkmt, Vcf2,
Tank, Desi2, Mast3, Pagr1a, Xiap, Nck1, Cfap300, Pbld2, Hsd3b1, Gjb2, Gzmm, Fem1b, Rtp3, Tfap2c, Rps27a, Samhd1, Ablim2, Aacs, Ankrd16, Rtn2, Tpd52l1, Mzt2, Sh3yl1, Nek4, Flvcr1,
Serpina11, Usp12, Gm15217, Fancl, Rfesd, Meig1, Mpnd, Gm9945, Mpst, Ogdhl, Mocs1, Vti1a, Lrrc7, Rcc1l, Orc4, Fam13a, Rab2a, Abca1, Blcap, Get1, Ankmy1, Tmbim1, Zfp281, Nme4, Gmfg,
Rabac1, Srsf5, Megf9, Zfp638, Shisa4, Mmachc, Klhl42, Gm9903, Fhit, Psmc3, Ccdc73, Rbp4, Chmp5, Abcd2, Ano9, Vasn, H2ac23, Cdc73, Tmprss2, Nab1, Tlr3, Polh, Scn7a, Dennd2d, Rrs1,
Smcp, Vmac, Rhobtb2, Srrm3, Morf4l2, Rapgefl1, Apc2, Elovl5, Ndnf, Cnn2, Msto1, Defb45, Gxylt1, Zfp691, Adh6a, Rpp25, Gbe1, Mtpn, Rreb1, Derl3, Rnf224, Ndrg3, Vipr1, Hps5, Marchf7,
Snrpc, Psma3, Dhx16, Alox15, Kif3b, Tut1, Tbc1d17, Bag4, Krt25, Rpl19, Ing1, Ubfd1, Plcd3, Stam2, Apex1, Neurl4, Zeb2, Alg12, Glmn, Mlph, Fancm, Ccl26, Emc6, Marchf1, Dimt1,
Rnpepl1, Ppard, Zdhhc12, Man2b2, Pemt, Fbxl3, Ttll8, Prex1, Srgap1, Kazn, Tspo, Pnpla3, Atp1a2, Traf5, Dnai7, Ptprh, Slc17a2, Gusb, Fgd4, Tpx2, Lrrk1, Rab35, Wdr26, Atf5, Entrep3,
Gmcl1, Afap1l1, Zfp646, Fbxl21, Plxnd1, Ube3b, Nckipsd, Mc2r, Kif1c, Mrpl19, Aqp1, Ccl9, S100a13, Dctn6, Cers5, Ap5b1, Pacrgl, Tatdn1, Lhfpl2, Zfp319, Npepps, Nelfa, Ankrd55, Fmr1nb, Gkn1,
Mettl14, Gpbp1, Kcne1, Mtmr7, Cblb, Brd8, Acadsb, Ppt2, Rab38, Hspbp1, Pdhb, Foxi3, Slc7a6os, Tmem160, Ndufb3, Slc12a3, Slc52a2, Slc19a2, Sh3gl1, Ncald, Nfix, Brix1, Cdyl2, Mllt11, Aimp2,
Nploc4, Polm, Zfyve19, Rpl14, Hsd17b4, Pfdn6, Tmt1b, Nectin4, Uqcr10, Gbp11, Tmem9b, Tmem39a, Elavl4, Slc30a6, Ldlr, Tarbp2, Flrt3, Wdr4, Foxo4, Pou5f1, Mrpl30, Kng2, Axdnd1, Hykk, Acot4,
Dll4, Timm10, Slc7a2, Tcf7l2, Zfp846, Zfp512, Snapc3, Mrpl4, Trap1, Ak6, Dsp, Aox1, Nol7, Ark2n, Mrps7, Xpa, Bop1, Tada1, Mfsd6, Ptma, Crb1, Irs2, Ipo4, Cemip2, Ilf3,
Exoc6b, Pi4k2b, Insl5, Tubgcp4, Rora, Lpgat1, Ccdc38, Tmem33, Esco1, Acp2, Exd1, Polr2e, Ssx2ip, Dnase1l1, Med4, Tmem170b, C2cd4c, Gckr, Agrp, Akirin1, Samd13, Ubp1, Banf1, Nek6, Dynlrb2,
Hmgn1, Xrcc3, Vps54, Noa1, Acox3, Etv6, Lamc2, AA986860, Mllt6, Pex12, Kif2c, Galk2, Mettl2, Rps3a1, Sec24c, Tmem91, Rab21, Selp, Arhgap18, Mat2a, Glyr1, Glg1, Ddost, Smim1, Rpap1,
Tpm3, Nol11, Creb3, Ccr5, Txlng, Hnrnpa0, Me2, Crtc3, Tpr, Nsun4, Gm10722, Dis3l2, Zfp367, Rnf128, Hmgcl, Mturn, Arhgef39, Rbm42, Pappa, Cul3, Srp68, Cdc23, Sfpq, Atp5f1c, Tnfaip1,
Rrp15, Vbp1, Rnf8, Sinhcaf, Trp53inp1, Klf15, Oma1, Plekhf2, Tm6sf1, Ankrd9, Copb2, Akap9, Rcor2, Rfx1, Meltf, Wdr37, Ndrg2, Rrp8, Mup20, Cebpb, Tmem129, Tfpi, Fbxo9, Cd2ap, Slc12a1,
Rprd2, Pmpcb, Cks2, Agtpbp1, Cep170, Ddx59, B3gnt7, Tmem214, Asl, Gm11168, Sin3a, Wnt1, Pacsin3, Rnf141, Cpeb3, Myo9a, Tmc2, Spry2, Churc1, Eif2s3y, Ube2i, Ascc3, Lbp, Thap4, Acer2,
H60b, Lmo4, Procr, Uqcrc1, Inpp1, Bacc1, Snx30, Smg9, Cep192, Pgbd5, Zfp398, Armc9, Foxk1, Slc35a2, Btnl4, Cyp3a44, Pxdc1, Zfp422, Pak1ip1, Insc, Rps18, Ranbp10, Arap2, Cd68, Snai1,
H6pd, Ppp1r12a, Slc38a6, Edaradd, Fam133b, Blmh, Mdk, Tmem11, Fbxo5, Sirt1, Dcun1d2, Lama2, Eef1d, Vwa3b, Rps14, Htatip2, Ice1, Aagab, Rab9, Acox1, Pisd, Gpkow, Tmc1, Tph2, Dlg3,
Igsf8, Ttc4, Efcab7, Ccdc117, Smim31, Sis, Tnfsf14, Thap11, Zfp354c, Pik3r1, Frmd8, Nckap1, F7, Serbp1, Dnajb4, Morf4l1, Usp39, Cspg5, Fam107a, Btd, Emc8, Tatdn2, Irgm2, Tlk1, Foxd1,
Tm6sf2, Dnajb3, Ca11, B130006D01Rik, Map3k14, Ccdc126, Ptpn3, Rell1, Rnd1, Golga7, Itpr3, Tmem186, Ppie, Lmbr1l, Arhgef11, Depdc5, Ankrd39, Rhcg, Gm28051, Gm21983, Lgals12, Fxyd3, Klhdc7a, Hrh1, Ugt1a10,
Akr1b1, Cox10, Pcdhb19, Coro2a, Dido1, Prdm10, Szrd1, Nr1d1, Nt5c, Cyp2c65, Cox18, Bmpr2, Pnrc2, Cercam, Lig1, Ints3, Def8, Ptger4, Ugt3a2, Glcci1, Hivep1, Stard3nl, Mpc1, Ttc1, Furin,
Zfp944, Resf1, Espnl, Smad7, Uqcc1, Lrrc56, Casd1, Hira, Pip5k1c, Fbxl9, Pcmtd1, Slc2a12, Edf1, Lgr6, Hs1bp3, Gsc, Zdhhc20, Trpv5, Mtcl1, Slc22a21, Mmut, Ift57, Slc26a3, Txndc9, Thumpd3,
Slc71a2, Reps1, Ikbip, C1rl, Pnliprp2, Pde5a, Il33, M6pr, Slc35b1, Evi5, Slc1a5, Dennd4c, Nudt2, Crat, Ppp1r9b, Igsf9, Stk25, Zfp386, Lcp1, L3hypdh, Cfap126, Cers2, Proc, Als2cl, Tbl2,
Gm17374, Proser2, Pcnx3, Top1, Ferry3, Slc22a1, Spink8, Slc46a1, Ptp4a1, Thumpd1, Rev3l, Pxmp4, Ncbp3, Serpinb1a, Tcap, Tpp1, Ttyh1, Dut, Pawr, Gng11, Omd, Immt, Hnrnpa1, Syt12, Desi1,
Plxna2, Ppef2, Rnf122, Epha1, Tspan12, Emg1, D5Ertd579e, Exosc5, Mmadhc, Dpm3, Camk4, Ankrd13a, Dnajb1, Fyco1, Pcsk5, Arl5b, Anks1b, Ncam1, Ctsl, Zbtb7a, Btnl10, Kdm1a, Fam76a, Suds3, Cnnm4,
Chp1, Dlg4, Cyp2r1, Fis1, Thrap3, Edn2, Sergef, Leap2, Rps20, Zfp975, Mrm1, Fbxo33, Miga1, Chchd7, Skp1, Dusp16, Fcho2, Rps6kb2, Tnfsf13, Rassf1, Hmgcr, Atp13a4, Raph1, Fgf5, Rpl29,
Zfp575, Hnrnph3, Gnas, Zkscan8, Mrpl10, Sptan1, Mul1, Hacl2, Commd2, Pelp1, Snx12, Rab40c, Hnrnpdl, Tmed2, Zfyve9, Rnf214, Supt6, Orc5, Crybb3, Gm6899, Aqp9, Dcun1d1, Cd55, Capn2, Gimap9,
Wdr83os, Zbtb48, Catspere2, Sbno1, Fbp1, Actg1, Sim2, Tcp11l2, Cep164, Cldn15, Ptprg, Prrg2, Ido2, Tns2, Rnf186, Klk1b3, Nupr2, Ankmy2, Snd1, Slbp, Aldh7a1, Pla2g15, Polr3k, Gria3, Grk6,
Brms1, Slc38a1, P2rx7, Gsta4, Dbf4, Pds5b, Jade1, Rab5b, Bpnt2, Rnft1, Fgfr2, Kif2a, Zfp595, Adcy3, Cited4, Zfp935, Fdx2, B230217C12Rik, Trdv4, Parp10, Ptbp2, Lrrc49, Wdr53, Sycn, Selenof,
Zfp329, Slc25a33, Llph, Rsph14, Myo1a, Fnip1, Tmppe, Btbd9, Tbc1d9b, Htatsf1, Iars2, Zwint, Pigk, Jdp2, Kif18a, Tbcd, Snx25, Ndst1, Sgpp1, Pla2g7, Fanca, Gtf3c4, D930048N14Rik, Heca, Gbgt1,
Rnf208, Faxc, Ncbp1, Bglap3, Ripk1, B3galt1, Ube2a, Eif2ak1, Tspan33, Srl, Pgp, Pip4k2b, Grhl1, Wdr76, Fam50b, Atxn1l, Rexo4, Hcrtr1, Fth1, Spag9, Ttc38, Rc3h1, Kif3a, Fbxw8, Rplp2,
Eaf1, Rnf5, Ankrd65, Ccdc136, H2bc9, Cnksr3, Hunk, Spint2, Rnf135, Tapt1, Ccdc43, Arpc4, Psmb1, Akirin2, Tph1, Ogfod2, 4933430I17Rik, Nectin1, Ackr3, Garem1, Grk4, Sp5, Creb5, Aurka, Snx27,
Csnk1g1, Rab20, Mocos, Magohb, Prkcsh, Clrn3, Ppm1d, Hdac7, Rnf149, Sptlc1, Enkd1, A630076J17Rik, Stradb, Nudt9, Slc45a4, Wwp1, Mvb12a, Cacfd1, Ythdf1, Zc3h10, Tec, Arap1, Slc43a2, Fam219b, Iqcc,
Dcstamp, Slc12a2, Ociad1, Rad54l, Pde12, Tmem101, Inpp5a, Asf1a, Lrp2bp, Ccdc47, Paqr8, AW146154, Spdef, Gls, Ralgps2, Pnkp, Utp3, Nopchap1, H1f6, Rfx3, Zmym1, Fbh1, Kif28, Ube2u, Eif4e3,
Etfrf1, Scd2, Fbxo8, Wdr48, Dnah6, Samd5, Dennd6a, Rfk, Fkbp2, Slc30a1, Ttc21b, Zcchc8, Cda, Capns1, Tcerg1, Hyls1, Ccdc186, Ppat, Fam107b, Gapdh, Tsc2, Ube3d, Zfp87, Bmal2, Gltp,
Glo1, Zcchc7, Galnt4, Trio, Cog5, Zfp142, Pofut2, Col8a2, Lrrc46, Tcam1, Pard6a, Prom2, Mal2, Alg10, Letmd1, Tnip1, Fbxo4, Ugp2, Tmtc2, Zfp516, Mettl28, Irf3, Kdm1b, Zcchc2, Mrgbp,
Dnajb11, Primpol, Pml, Arih1, Gramd2a, Pierce2, Bcl11a, Mrpl33, Fitm2, Washc5, Cand1, Meis2, Krtap2-22, Fam43a, B4galt6, Il10rb, Mmp17, Lrrc78, Edrf1, Mtf1, Mageb3, Sugct, Hnrnpl, Tgfb1i1, Cep126,
Zfp608, Abcb5, Gm44503, Zfp84, Tpcn2, Fam219a, Gm20449, Ctnna1, Cyp2a12, Fbxo36, Rtn4, Scel, Gm10837, Mef2b, Tafa1, Snrnp48, Tuba1a, Areg, Fer1l6, Rcc1, Xbp1, Dhrs9, Slc10a6, Kcmf1, Gm42674,
Cep112, Rpgrip1, Mtf2, Tmtc4, Inpp4b, Focad, Zdhhc17, Ostc, Ehf, Rabggtb, Aadac, Bbs10, Mcat, Pck1, Upf3b, Dusp13, Slc29a2, Tbrg1, Gabpa, Garin1a, Scgb1a1, Cxcl2, Arrdc4, Hoga1, Vopp1,
Poglut1, Pdcl2, Ccdc14, Rnf168, Fam149a, Vdac2, Zfp607b, Cntnap1, Slc22a26, Ptger3, P2rx2, Aloxe3, Pigu, Ifrd1, Kcnip4, Mcub, Polr2j, Sval2, Zc3h4, Phospho1, Tbc1d13, Trp53bp2, Sectm1b, Ywhab, Sir2l1,
Gm10721, Eif3e, H1f1, Mrpl39, Ldaf1, Hsf2bp, Scamp1, Prdx6, Rita1, Sod3, Lipt2, Ahctf1, Rasgef1b, Tmem120a, Qpctl, 1700020L13Rik, Rnd3, Arhgef10l, Nipsnap1, Osbpl2, Ambra1, Mpi, Copa, Plekhh2, Cnp,
Thop1, Bmpr1a, Sesn1, Kifap3, Spata17, Ctdspl2, Map3k4, Pcgf1, Ftsj3, Zfp207, Map1lc3a, Ech1, Zzz3, Arhgap32, Ift81, Nedd9, Fer1l4, Txndc2, Tyw2, Tgfbr3, 3110070M22Rik, Cyp4f13, Dtl, Itm2b, Vldlr,
Runx2, S100a6, Wdr36, Btc, Cabin1, Lcor, Cfap157, Fdxacb1, Stk11, Zfhx2, Uvrag, Tpmt, Ube3a, Slit2, Tspan4, Sh3kbp1, Trim3, Ildr1, Klhl7, Insig2, Thap2, Taar4, Ninj1, Znfx1, Slc66a1,
Pspc1, Itga2b, Hoxa4, Shq1, Bet1, Casp8ap2, Pik3r2, Etfb, Taf11, Nfya, Sprtn, Dnajc14, Rab23, Psmb7, Hoxd1, Gm20390, Ggact, Tmprss13, Zcchc10, Slc35a5, Senp6, Ttpal, Slc4a4, Ctdsp1, Mrpl21,
Fbxw26, Smim11, Camkmt, Pcdhgc3, Klf3, Lamp3, Tent5d, Cog1, Twsg1, Vdac3, Hsd3b5, Asrgl1, Zc3h18, Rpl39, Ormdl3, Fndc3a, Hjv, Jak1, Eme2, Pctp, Trappc6a, Cpsf4l, Mtfp1, Ap4e1, Or8b12i,
Tbc1d19, Rev1, Aldh3a2, Ifi30, Dgkd, Pias2, Oser1, Gcn1, Fabp3, Atg16l2, Xpnpep3, Mrtfa, Aars2, Zscan2, Nit1, Adap1, Fbxl6, Sbds, Phtf1, Pfdn4, Rplp0, Lrrc71, Trim7, Tmem184a, Ddhd2,
Dgat2, Snx3, Hltf, Kbtbd12, E4f1, Siae, Kmt2b, Btbd10, Exd2, Cdh19, Hecw2, Lmnb1, Elp5, Lman1, Psen2, Zfp747l1, Tdrd5, Myo1e, Katnip, Gatb, Vash1, Gm10720, Kat5, Cnbp, Il17d,
Psmg2, Kcnc3, Ovca2, Zfp800, Fam3a, Grwd1, Csn3, Cnot6, 1810049J17Rik, Mrpl2, Mroh2a, Crim1, Gsk3a, Tlcd2, Zbtb5, Clcn7, Setmar, Fdft1, Timcc, Calm2, Sirt6, Btn1a1, Tmem8b, Mpp4, Hoxa10,
Ppp1cb, Nemf, Eif4a3, Sec11a, Hsf1, Mrtfb, Agt, Nfkb1, Timm50, Rpp40, Sec23ip, Camta1, Ciao1, Xkr6, Uhmk1, Zfp101, Gorasp1, Fam3b, Lrrc42, Atp6v1d, Msh3, Rfng, Htra2, Lamb3, Ttc5,
Usp24, Rhob, Mrs2, Cep95, Stkld1, Naa12, Kcnma1, Caprin1, Zfp715, Ptp4a2, Hycc1, Inafm1, Tppp3, Usp20, Spef1, Gpt, Acvr2a, Nat8f4, Psme3ip1, Wbp1l, Cyp2c55, Zfp932, Guf1, Birc3, Yars1,
Nkain4, Tmem39b, Pitpnc1, Lbr, Msl2, Gm42791, Tm9sf1, Ccno, Ptpra, Eif2d, P3h4, Il15ra, Rbbp4, Gnl1, Cenpc1, Engase, Bmyc, Rab11fip2, Pcm1, Lrrc2, Hdgf, Cct7, Atf3, Rara, Baz1a,
Midn, Txnl4a, Nr4a2, Arpp19, Cnksr1, Rec114, Erich1, Golga1, Arhgap12, Klf7, Kansl2, Rexo2, Ces2f, Smpd2, Atg13, Notum, Paox, Rffl, Dhfr, Rnaseh2b, Cyp2j5, Cp, Dusp22, Klhl10, Zfp365,
Ak5, Stau1, Aars1, Pdcd2, Tmem216, Dll1, Tube1, Trappc8, Capn15, Atr, Dynll1, Uvssa, Mief2, Tardbp, Ms4a4c, Gemin7, Slc29a3, Vcl, Dpf3, Crispld2, Mgat1, Anapc5, Gm20517, Polr2g, Rfx5,
Rufy2, Smndc1, Cyp2f2, Nsd2, Plpp2, Dbr1, Cflar, Klhl38, Uevld, Ppil6, Krt78, Asf1b, Rab43, Sys1, Atp5if1, Hrg, Ctso, Acap2, Trpc1, Gatad2a, Bmp7, Ntn3, Mpz, Paip2, Insm1,
Il1rl1, Hook1, Itm2c, Rassf4, Pld2, Trak2, Plxnb1, Bcat2, Mtpap, Smim14, Mrpl46, Tmc8, Mtnr1a, Vta1, H2-T25, Trappc9, Alyref, Gprc6a, Fuca1, Il9r, Dph5, Amy1, Tet3, C2, Mapda,
Gan, Anks3, Mrpl51, Anapc2, Nrep, Elmod3, Spag16, Ddx52, Npc2, Ccnt1, Cxcl13, Irf6, Tedc2, Smarcal1, Ptprn, Usp21, Pop5, Swap70, Clec2e, Ramac, Pip5k1a, Yes1, Them4, C6, Kif16b,
Tfeb, Misfa, Rnf7, Eif2s1, Ptk2b, Rfc4, Hspa4, Scgb3a2, Rnpc3, Osbpl5, Arhgef26, Cux1, Dnajc22, Slc25a17, Nrk, Atl1, Ptcd3, Nmbr, Sphk2, Nhlrc3, Tnfrsf21, Rab18, Ddr1, Wwtr1, Tlr11,
Bcap29, Ubac1, Selenop, Adsl, Gja5, Sfrp4, A430033K04Rik, Emb, Afdn, Klf10, Clec2h, Sema3c, Tomm20, Gm10974, Tmem170, Mrgprb4, Pole3, Ccdc169, Cdk5rap2, Ciao3, Slc17a4, Foxj2, Ndufaf2, Wfdc12, Nceh1,
Pou2f1, Pramel12, Prkx, Ccnl2, Ptpru, Enpp5, Fcho1, Pkm, Kif21b, Ormdl2, Ap4b1, Lrp11, C8g, Gas2, Tigit, Wfdc15b, Itgb8, Mdga2, Psen1, Klf11, Gli2, Gstcd, Zfp369, Ugcg, Arhgef2,
Ifit1bl1, Map7d1, Akap1, Sdhaf2, Cdc50b, Eps15, Dusp11, Erc1, Specc1l, Gins4, Ppp1r14d, Snx20, Pla2r1, Myo1h, Scand1, Shc1, Znhit6, Ccnc, Fgf1, Eogt, Tmem219, Nbn, Srek1ip1, Cog7, Rras2,
Phf1, Slc30a9, Pkn2, Clptm1, Slc68a1, Gstk1, Hps1, Zbtb12, Synpo2, Cirsr, Pid1, Scp2, Prim2, Syvn1, Pcyox1, Gm5113, Dnmt3a, Xpr1, Etv4, Rttn, Tor2a, Rapgef1, Slc9b2, Lonp2, Epdr1,
Krtcap3, Aass, Msmo1, Acvr1b, Abcb1a, Asgr1, Fryl, Ppcs, Taf1, Dcp1a, Cic, Wfdc2, Acat1, Sh3bgrl3, Gcnt4, Tmem120b, Rbpj, Trpv4, Lhx9, Ppp2r3d, Gm10337, H1f3, Tcaf1, Smco4, Ccdc88a
